Organism: Homo sapiens
Source: ChEA3 tissue library, skin
Content: genes co-expressed with the factor in samples of this tissue

Co-expressed genes (300):
NEURL4, STRN4, GTPBP1, SNRNP70, FBXL19, MTA1, ACIN1, SMG5, DCAF15, PLCG1, ARVCF, ATXN7L3, CLASRP, BAG6, TMEM259, SYMPK, LEMD2, KDM5C, SBF1, SIN3B, KMT2B, GIGYF1, CDC34, ANAPC2, SCRIB,
TRIM28, PELP1, STARD3, SCAP, ZNF646, GOLGA2P7, REXO1, GTF3C1, RABL6, PHRF1, CEP131, RHOT2, DAZAP1, DNM2, STK11, DGKZ, CCAR2, ENGASE, ZNF687, LLGL1, INTS1, SMARCA4, LSM14B, ZNF316, BAHD1,
BRSK1, UPF1, MAPK8IP3, CPSF1, USP19, KLHL25, SMARCD1, XAB2, EEF2, LDB1, FZR1, PRRC2A, MTA2, LONP1, ZNF282, FKBP8, TMEM94, RBM38, TAF6L, FAM193B, ZNF205, GAK, ATG4B, PSMD3, PBX2,
AXIN1, SGSM3, USF2, AP3D1, SREBF2, TUBGCP6, SF3A2, ARFGAP1, LMNTD2, ADGRL1, USP20, WDR6, BCR, EWSR1, BSG, HGS, INO80E, PTBP1, TRABD, DHX30, PIAS4, SYNGAP1, PPP6R1, NOP9, CSNK1G2,
NECTIN2, MIB2, PLXNB1, PTOV1, PPP1R12C, GLYR1, RCC2, ZFTRAF1, TAOK2, GRK2, TOP3B, CDK16, SND1, NELFB, SMARCB1, PPFIA3, TCF3, POLRMT, HSF1, SPINDOC, EPHB4, KLHDC3, GDI1, DGCR2, SENP3,
DDX54, RP5-1187M17.10, ZNF653, PRKCSH, KDM4B, CNOT3, CTB-50L17.10, UBA1, EIF3B, SUPT5H, GRAMD1A, TELO2, PFKL, INTS11, CARM1, NACC1, N4BP3, ATP13A1, ANKRD13B, USP5, SLC25A29, SRRT, SLC33A2, TRAF4, GBA2,
GCN1, TTLL12, CIC, SLC75A1, TEPSIN, POR, DLG4, ATP13A2, HNRNPL, U2AF2, RAC3, DOT1L, CDC37, PYGO2, KLC2, CELSR3, HIRA, ATXN2L, AKT2, ERBB2, RNF44, PPP6R2, PODXL2, DHX34, SNAI3,
CNNM3, NDOR1, SH3GLB2, TRAF7, STX16-NPEPL1, ARHGAP33, INPP5J, CTDP1, CD2BP2, RNF40, GOLGA2P10, SGSM2, KLHL17, MAP2K2, RANGAP1, MID1IP1, MED24, PPP2R1A, MOGS, ZNF496, TMEM198, NISCH, CSNK1E, CDC42BPB, SAFB,
PNPLA6, ZDHHC18, CYTH2, OGDHL, MARK4, FOXO4, TAF1C, VARS2, SCAF1, KHSRP, LZTS2, AKAP17A, PRSS50, AGAP3, FAAP100, TKT, CBX2, PES1, TMEM63B, ZMYND19, RALY, ATG4D, DHX37, MMP15, TNK2,
CEP170B, SGTA, TRMT1, SNAPC4, PCSK4, RTEL1, CASKIN2, CROCC, QSOX2, HK1, SNRPA, CLUH, ILF3, ZNF787, TNPO2, CAPN15, H1-10, RNF31, BTBD2, SUGP2, RANBP3, PLCB3, SLC39A1, CACTIN, MIGA2,
VCP, CBS, MINK1, SKIC2, ERF, GRK6, PPP1R26, MAZ, PLXNB2, UBE2O, SEPTIN9, DHRS13, SMO, LRRC45, TRPC4AP, DHX38, KDM1A, SRRM2, CHERP, WASH7P, GGA3, FBRS, DTX3, THOP1, UBE2J2,
GIT1, AKAP1, IFT140, CAPN10, RNF167, CPSF7, WDR45B, RECQL5, KAT2A, TRAP1, GSK3A, UBTF, B4GALNT4, PHF21B, ZNF512B, ULK1, PRMT1, WDTC1, TBL3, WASH2P, CLPTM1, CSNK1D, ACADVL, MARK2, PARD6A

Transcription factor: AKAP8L (A-kinase anchoring protein 8 like)
